Methanopyrus kandleri AV19: curated Gene Ontology annotations
Source: UniProt-GOA
Evidence codes: EXP inferred from experiment; IDA direct assay; IPI physical interaction; ISS sequence or structural similarity; TAS traceable author statement

cytoplasm (cellular component, GO:0005737)
- rgyA (Reverse gyrase subunit A): located in, ISS
- rgyB (Reverse gyrase subunit B): located in, ISS
- mcrA (Methyl-coenzyme M reductase I subunit alpha): located in, ISS
- ogt (Methylated-DNA--protein-cysteine methyltransferase): located in, ISS

proteasome core complex, alpha-subunit complex (cellular component, GO:0019773)
- psmA (Proteasome subunit alpha): part of, ISS

ATP hydrolysis activity (molecular function, GO:0016887)
- rgyB: enables, EXP PMID:9153263; enables, EXP PMID:8157633

L-malate dehydrogenase (NAD+) activity (molecular function, GO:0030060)
- mdh (Malate dehydrogenase): enables, ISS

L-malate dehydrogenase (NADP+) activity (molecular function, GO:0046554)
- mdh: enables, ISS

N5,N10-methenyltetrahydromethanopterin hydrogenase activity (molecular function, GO:0047068)
- hmd (5,10-methenyltetrahydromethanopterin hydrogenase): enables, IDA PMID:1772345

O-phosphoseryl-tRNA(Sec) selenium transferase activity (molecular function, GO:0098621)
- spcS (O-phosphoseryl-tRNA(Sec) selenium transferase): enables, ISS

RNA ligase (GTP) activity (molecular function, GO:0170057)
- rtcB (tRNA-splicing ligase RtcB): enables, ISS

RNA ligase activity (molecular function, GO:0008452)
- rtcB: enables, TAS PMID:21209330

carbamoyl-phosphate synthase (ammonia) activity (molecular function, GO:0004087)
- carB1 (Carbamoyl phosphate synthase large chain, N-terminal section): enables, ISS
- carB2 (Carbamoyl phosphate synthase large chain, C-terminal section): enables, ISS

carbamoyl-phosphate synthase (glutamine-hydrolyzing) activity (molecular function, GO:0004088)
- carB1: enables, ISS
- carB2: enables, ISS

coenzyme F420-dependent N5,N10-methenyltetrahydromethanopterin reductase activity (molecular function, GO:0018537)
- mer (5,10-methylenetetrahydromethanopterin reductase): enables, EXP PMID:1953299; enables, IDA PMID:8522533

coenzyme-B sulfoethylthiotransferase activity (molecular function, GO:0050524)
- mcrA: enables, ISS

formylmethanofuran-tetrahydromethanopterin N-formyltransferase activity (molecular function, GO:0030270)
- ftr (Formylmethanofuran--tetrahydromethanopterin formyltransferase): enables, EXP PMID:11054114; enables, EXP PMID:7601152; enables, IDA PMID:1483480

glycine-tRNA ligase activity (molecular function, GO:0004820)
- glyS (Glycine--tRNA ligase): enables, ISS

homocitrate synthase activity (molecular function, GO:0004410)
- aksA (Homocitrate synthase AksA): enables, ISS

hydrolase activity, acting on carbon-nitrogen (but not peptide) bonds, in cyclic amidines (molecular function, GO:0016814)
- MK0935 (tRNA(cytosine(8)) deaminase): enables, IDA PMID:19407206

identical protein binding (molecular function, GO:0042802)
- MK0935: enables, IPI with UniProtKB:Q8TWU6 PMID:19407206
- tip49 (DNA helicase): enables, IPI with UniProtKB:Q8TZC3 PMID:24613487

methylated-DNA-[protein]-cysteine S-methyltransferase activity (molecular function, GO:0003908)
- ogt: enables, ISS

ornithine cyclodeaminase activity (molecular function, GO:0008473)
- MK0866 (Ornithine cyclodeaminase): enables, ISS

protein dimerization activity (molecular function, GO:0046983)
- glyS: enables, ISS

protein homodimerization activity (molecular function, GO:0042803)
- MK0935: enables, IDA PMID:19407206

quinolinate synthetase A activity (molecular function, GO:0008987)
- nadA (Quinolinate synthase): enables, ISS

reverse gyrase activity (molecular function, GO:0160097)
- rgyA: enables, IDA PMID:9153263; enables, IDA PMID:8157633
- rgyB: enables, IDA PMID:8157633; enables, IDA PMID:9153263

ribonucleoside triphosphate phosphatase activity (molecular function, GO:0017111)
- MK1503 (Probable inosine/xanthosine triphosphatase): enables, ISS

tRNA binding (molecular function, GO:0000049)
- MK0935: enables, IDA PMID:19407206

zinc ion binding (molecular function, GO:0008270)
- MK0935: enables, IDA PMID:19407206
- amzA (Archaemetzincin): enables, IDA PMID:20597090

DNA topological change (biological process, GO:0006265)
- rgyA: involved in, IDA PMID:9153263; involved in, IDA PMID:8157633
- rgyB: involved in, IDA PMID:8157633; involved in, IDA PMID:9153263

cytidine to uridine editing (biological process, GO:0016554)
- MK0935: involved in, IDA PMID:19407206

tRNA modification (biological process, GO:0006400)
- MK0935: involved in, IDA PMID:19407206

tRNA splicing, via endonucleolytic cleavage and ligation (biological process, GO:0006388)
- rtcB: involved in, TAS PMID:21209330
